Ichthyosis follicular
Homo sapiens, Enrichr library Rare Diseases AutoRIF ARCHS4 Predictions

Set type: genes associated with a disease
Resource: https://amp.pharm.mssm.edu/geneshot/

Genes (200):
IL2RG, WAS, COTL1, CCDC88B, TNFAIP8, GIMAP1-GIMAP5, AKNA, EVI2B, LITAF, SASH3, SBNO2, OSCAR, ADGRE2, PLBD1, CASP1, APBB1IP, ARHGAP25, NCKAP1L, CYTH4, NLRC5, CORO7, TNFRSF14, RAC2, LRCH4, GPSM3,
PRKCH, DAZAP2, IL10RA, KLF13, ITGAL, LGALS9, HCK, ADCY7, DENND2D, SQOR, NCF4, STAT6, ARRB2, DOK2, SUN2, PCED1B, EHD1, FGD3, RASGRP4, PRKCD, NOD2, DOCK2, LYN, PTPN6, DENND1C,
LILRB3, SEPTIN1, FCMR, ARHGAP27, TYROBP, BCL3, SHKBP1, IL4R, LPXN, NCF2, UNC93B1, CD300LB, GRK6, MPEG1, BIN2, ACAP1, SPI1, HLA-C, PTPRC, RPS6KA1, NBEAL2, ARHGEF1, PTK2B, NCF1C, FGD2,
ELF4, SIRPB1, VAV1, WIPF1, PSTPIP1, ARPC1B, SH3BP1, SUSD6, NCF1B, PLCB2, RELB, STX11, CD37, ARHGAP45, LCP1, TMC6, NCF1, CTSS, MOB3A, RHOG, TYMP, GRK2, IRF9, GMIP, ADAM8,
MAPK13, DOCK8, ICAM3, LAPTM5, ARHGAP4, RUNX3, STXBP2, DOK3, EFHD2, ATP2A3, CD3E, DPEP2, PTAFR, CYTH1, ARAP1, TMC8, TBC1D10C, CSF2RB, ADA2, GBP2, NFAM1, PIK3CD, ABTB1, TAGAP, ZAP70,
SELPLG, CORO1A, NINJ1, TNFRSF1B, JAK3, LRRC25, RIN3, IKZF1, CDC42SE1, TRAF3IP3, TCIRG1, ISG20, RASGRP2, RASAL3, APOBR, PPP1R18, FERMT3, ABCA7, R3HDM4, LCP2, MYO1G, RIPK3, C5AR1, ADGRE5, PSD4,
LILRB2, MYO1F, TAP1, SIPA1, HLA-B, CSK, MYD88, RGS14, PILRA, ITGAX, CD48, HLA-A, JAML, TGFB1, ARHGAP9, SMAP2, RNF166, PARVG, ARHGAP30, CD53, HCLS1, BTG1, UNC13D, PIK3R5, CYBA,
IL6R, HLA-E, THEMIS2, GIMAP5, TICAM1, FGR, FMNL1, AOAH, IL17RA, LSP1, IRF1, SIGLEC9, SECTM1, MAN2B1, ALOX5, IL16, RASSF5, PPM1M, VASP, TLR2, DEF6, LILRA6, LIMD2, CASP4, VSIR
